Organism: Homo sapiens
Source: GenCC gene-disease validity submissions

Genes (1):
- SERPINA1 (serpin family A member 1): supportive (autosomal dominant, Orphanet) PMID:19483159

Disease: hemorrhagic disease due to alpha-1-antitrypsin Pittsburgh mutation
Identifier: MONDO:0015801
